GO term: succinylornithine:2-oxoglutarate transaminase activity
Species: Pseudomonas aeruginosa PAO1
Database: Gene Ontology annotations
Description: Catalysis of the reaction: N(2)-succinyl-L-ornithine + 2-oxoglutarate = N-succinyl-L-glutamate 5-semialdehyde + L-glutamate.
Identifier: GO:0043825
Synonyms: N2-succinyl-L-ornithine:2-oxoglutarate 5-aminotransferase activity; N2-succinylornithine 5-aminotransferase activity; succinyl ornithine transaminase activity; succinylornithine transaminase activity
Parent terms: is a transaminase activity
Aspect: molecular function
Evidence codes: IEA electronic annotation

Genes annotated directly (1):
- aruC (acetylornithine aminotransferase): enables, IEA
